Synaptic term: regulation of postsynaptic neurotransmitter receptor activity
Species: Homo sapiens
Database: SynGO expert annotations, shown on human orthologs
Identifier: GO:0098962
Parent terms: under process in the postsynapse

Genes annotated directly (22):
- AKAP9 (A-kinase anchoring protein 9): (Non-neuronal tissue, Over-expression, Whole-cell patch clamp) PMID 10390370
- BEGAIN (brain enriched guanylate kinase associated): (Intact tissue, Genetic transformation, Whole-cell patch clamp, IP + WB/MSMS, Y2H) PMID 27785460
- CACNG4 (calcium voltage-gated channel auxiliary subunit gamma 4): (Cultured neurons, Genetic transformation, Over-expression, Whole-cell patch clamp) PMID 17880893
- CACNG5 (calcium voltage-gated channel auxiliary subunit gamma 5): (Intact tissue, Cultured neurons, Non-neuronal tissue, Over-expression, Electrophysiology, IP + WB/MSMS) PMID 18817736
- CACNG7 (calcium voltage-gated channel auxiliary subunit gamma 7): (Cultured neurons, RNAi / shRNA, Whole-cell patch clamp) PMID 23872597
- CHRNA5 (cholinergic receptor nicotinic alpha 5 subunit): (Intact tissue, Genetic transformation, Whole-cell patch clamp) PMID 32817066
- CNIH2 (cornichon family AMPA receptor auxiliary protein 2): (Intact tissue, RNAi / shRNA, Whole-cell patch clamp) PMID 24853943
- DLGAP2 (DLG associated protein 2): (Intact tissue, Genetic transformation, Electron Microscopy, Wide-field fluorescence, Whole-cell patch clamp, Biochemical fractionation) PMID 25071926
- HOMER1 (homer scaffold protein 1): (Cultured neurons, Over-expression, Whole-cell patch clamp, IP + WB/MSMS) PMID 11418862
- HOMER3 (homer scaffold protein 3): (Cultured neurons, RNAi / shRNA, Whole-cell patch clamp) PMID 11418862
- LRP8 (LDL receptor related protein 8): (Intact tissue, Non-neuronal tissue, Genetic transformation, Over-expression, Field recordings, IP + WB/MSMS) PMID 16102539
- NETO1 (neuropilin and tolloid like 1): (Intact tissue, Over-expression, Whole-cell patch clamp) PMID 26720915
- NETO2 (neuropilin and tolloid like 2): (Intact tissue, Over-expression, Whole-cell patch clamp) PMID 26720915
- NOTCH1 (notch receptor 1): (Intact tissue, Genetic transformation, Whole-cell patch clamp) PMID 26635527
- NPTX1 (neuronal pentraxin 1): (Non-neuronal tissue, Over-expression, Confocal, Wide-field fluorescence, Whole-cell patch clamp, IP + WB/MSMS) PMID 27986928
- NPTX2 (neuronal pentraxin 2): (Non-neuronal tissue, Over-expression, Confocal, Wide-field fluorescence, Whole-cell patch clamp, IP + WB/MSMS) PMID 27986928
- NPTXR (neuronal pentraxin receptor): (Cultured neurons, Non-neuronal tissue, Over-expression, Electrophysiology, IP + WB/MSMS) PMID 27986928
- NRXN2 (neurexin 2): (Intact tissue, Genetic transformation, Electron Microscopy, Whole-cell patch clamp) PMID 25745399
- SHISA6 (shisa family member 6): (Intact tissue, Non-neuronal tissue, Genetic transformation, Over-expression, Whole-cell patch clamp) PMID 26931375
- SHISA7 (shisa family member 7): (Intact tissue, Non-neuronal tissue, Genetic transformation, Over-expression, Whole-cell patch clamp, Field recordings, IP + WB/MSMS) PMID 29199957
- SHISA9 (shisa family member 9): (Intact tissue, Non-neuronal tissue, Genetic transformation, Over-expression, Whole-cell patch clamp, IP + WB/MSMS) PMID 20185686
- SRC (SRC proto-oncogene, non-receptor tyrosine kinase): (Intact tissue, Cultured neurons, Antagonist / agonist, Whole-cell patch clamp, Electrophysiology, IP + WB/MSMS) PMID 9005855
